# SLC25A16

Organism: Homo sapiens
Source: miEAA, NPInter mature

microRNAs (9):
hsa-miR-30e-3p, hsa-miR-335-3p, hsa-miR-452-3p, hsa-miR-30d-3p, hsa-miR-186-3p, hsa-miR-384, hsa-miR-30b-3p, hsa-miR-613, hsa-miR-92a-1-5p
